GO term: response to iron ion starvation
Species: Bos taurus
Database: Gene Ontology annotations
Description: Any process that results in a change in state or activity of a cell or an organism (in terms of movement, secretion, enzyme production, gene expression, etc.) as a result of a starvation stimulus, deprivation of iron ion.
Identifier: GO:1990641
Parent terms: is a response to metal ion starvation
Aspect: biological process
Evidence codes: IEA electronic annotation

Genes annotated directly (1):
- DELE1 (DAP3 binding cell death enhancer 1): involved in, IEA
